Relations of Homo sapiens SNORD91A in curated interaction databases, through Pathway Commons

SNORD91A interacts with RNA28S5 (IntAct) [PMID 27184079].